# HP_ABNORMAL_1ST_METACARPAL_MORPHOLOGY

Organism: Homo sapiens
Source: MSigDB 2026.2.Hs, Human Phenotype Ontology

Abnormal 1st metacarpal morphology. A structural anomaly of the first metacarpal. [https://orcid.org/0000-0002-0736-9199]

Members (44):
- ACVR1 (activin A receptor type 1)
- BMPR1B (bone morphogenetic protein receptor type 1B)
- BNIP1 (BCL2 interacting protein 1)
- BRD4 (bromodomain containing 4)
- CANT1 (calcium activated nucleotidase 1)
- DLK1 (delta like non-canonical Notch ligand 1)
- FANCD2 (FA complementation group D2)
- FANCI (FA complementation group I)
- FIG4 (FIG4 phosphoinositide 5-phosphatase)
- FZD2 (frizzled class receptor 2)
- GDF5 (growth differentiation factor 5)
- GNAS (GNAS complex locus)
- HDAC8 (histone deacetylase 8)
- HOXA13 (homeobox A13)
- IHH (Indian hedgehog signaling molecule)
- LAMA5 (laminin subunit alpha 5)
- LEF1 (lymphoid enhancer binding factor 1)
- LMBR1 (limb development membrane protein 1)
- MAU2 (MAU2 sister chromatid cohesion factor)
- MEG3 (maternally expressed 3)
- NIPBL (NIPBL cohesin loading factor)
- NOG (noggin)
- NONO (non-POU domain containing octamer binding)
- NPR3 (natriuretic peptide receptor 3)
- PCNT (pericentrin)
- PQBP1 (polyglutamine binding protein 1)
- RAD21 (RAD21 cohesin complex component)
- RNU4ATAC (RNA, U4atac small nuclear)
- ROBO1 (roundabout guidance receptor 1)
- RTL1 (retrotransposon Gag like 1)
- SALL4 (spalt like transcription factor 4)
- SETBP1 (SET binding protein 1)
- SF3B4 (splicing factor 3b subunit 4)
- SHH (sonic hedgehog signaling molecule)
- SMC1A (structural maintenance of chromosomes 1A)
- SMC3 (structural maintenance of chromosomes 3)
- SOX9 (SRY-box transcription factor 9)
- SRCAP (Snf2 related CREBBP activator protein)
- TBX5 (T-box transcription factor 5)
- TOP2B (DNA topoisomerase II beta)
- TRIO (trio Rho guanine nucleotide exchange factor)
- VAC14 (VAC14 component of PIKFYVE complex)
- VPS35L (VPS35 endosomal protein sorting factor like)
- XRCC2 (X-ray repair cross complementing 2)

Exact source: HP:0010009
